Organism: Mus musculus
Source: miEAA, GO Annotations indirect mature

microRNAs (1):
mmu-miR-124-3p

microRNA set: regulation of chondrocyte development (GO:0061181)
